Cell type: neutrophil, fallopian tube
Species: Homo sapiens
Database: Human Reference Atlas ASCT+B tables
Located in: lamina propria of Fallopian tube intramural segment; lamina propria of Fallopian tube isthmus; lamina propria Fallopian tube ampulla; lamina propria of Fallopian tube infundibulum; lamina propria of Fallopian tube fimbria
Organ: fallopian tube
References: PMID:16938110

Protein markers (3):
- FCGR1A (Fc gamma receptor Ia)
- HLA-DRA (major histocompatibility complex, class II, DR alpha)
- VEGFA (vascular endothelial growth factor A)
